azoospermia
Homo sapiens, GenCC gene-disease validity submissions

Identifier: MONDO:0100459

Genes (3):
- DMC1 (DNA meiotic recombinase 1): strong (autosomal recessive, PanelApp Australia) PMID:9660953 PMID:9660954
- DMRT1 (doublesex and mab-3 related transcription factor 1): limited (autosomal dominant, PanelApp Australia) PMID:26139570 PMID:38511217
- NPAS2 (neuronal PAS domain protein 2): limited (autosomal recessive, PanelApp Australia) PMID:25956372
